Neurodegenerative disease - adult onset (part 3 of 4)
Homo sapiens, PanelApp Australia gene panels (green: diagnostic grade; amber: borderline; red: low evidence)

Parent terms: is a Neurology and neurodevelopmental disorders

Genes on the panel, continued:
- MT-ND6: red, (mitochondrial; Leber Optic Atrophy; Parkinsonism)
- MT-TC (mitochondrially encoded tRNA cysteine): amber, (mitochondrial; Mitochondrial disease (MONDO:0044970), MT-TC-related) PMID:8829635 PMID:9185178
- MT-TE: green, (mitochondrial; Mitochondrial disease (MONDO:0044970), MT-TE-related) PMID:8155739 PMID:21194154
- MT-TG: green, (mitochondrial; Mitochondrial disease (MONDO:0044970), MT-TG-related) PMID:8079988 PMID:9199564
- MT-TH: green, (mitochondrial; Mitochondrial disease (MONDO:0044970), MT-TH-related) PMID:12682337 PMID:14967777
- MT-TK: green, (mitochondrial; MERRF syndrome, MONDO:0010790; Mitochondrial disease, MONDO:0044970) PMID:34025555 PMID:32538863
- MT-TL1: green, (mitochondrial; MERRF syndrome, MONDO:0010790; Mitochondrial disease, MONDO:0044970) PMID:40787093 PMID:40707189
- MT-TS2: green, (mitochondrial; Mitochondrial disease (MONDO:0044970), MT-TS2-related) PMID:9792552 PMID:10090882
- MT-TV: green, (mitochondrial; Mitochondrial disease (MONDO:0044970), MT-TV-related) PMID:9450773 PMID:12056939
- MT-TW: green, (mitochondrial; Mitochondrial disease (MONDO:0044970), MT-TW-related) PMID:7695240 PMID:9266739
- MT-TY: green, (mitochondrial; Mitochondrial disease (MONDO:0044970), MT-TY-related) PMID:11071502 PMID:11756614
- MTCL1: green, (biallelic; slowly progressive cerebellar ataxia, mild intellectual disability, seizures in childhood and episodic pain in the lower limbs) PMID:30548255 PMID:28283581
- MTFMT (mitochondrial methionyl-tRNA formyltransferase): green, (biallelic; Combined oxidative phosphorylation deficiency 15 MIM#614947; Mitochondrial complex I deficiency, nuclear type 27 MIM#618248) PMID:26060307 PMID:24461907
- MTHFR: green, (biallelic; homocystinuria due to methylene tetrahydrofolate reductase deficiency, MONDO:0009353) PMID:37148062 PMID:35018185; (biallelic; homocystinuria due to methylene tetrahydrofolate reductase deficiency, MONDO:0009353) PMID:41557084 PMID:37972026
- MTNAP1: amber, (biallelic; Mitochondrial disease, MONDO:0044970) PMID:41720819; (biallelic; Neurodevelopmental disorder, MONDO:0700092) PMID:41720819
- MTO1: green, (biallelic; Mitochondrial disease, MONDO:0044970) PMID:29331171
- MTPAP: amber, (biallelic; ?Ataxia, spastic, 4,; Autosomal recessive spastic ataxia 4, 613672) PMID:20970105 PMID:26319014 | red, (biallelic; ?Spastic ataxia 4, autosomal recessive, 613672; Ataxia, spastic, 4) PMID:27391121 PMID:20970105
- MTRFR: green, (biallelic; Spastic paraplegia 55, autosomal recessive, 615035; optic atrophy and spasticity, tibial muscle weakness and atrophy, peripheral neuropathy) PMID:23188110 PMID:24080142
- MTTP: green, (biallelic; Abetalipoproteinemia, 200100; Abetalipoproteinemia)
- MVK: green, (biallelic; Mevalonic aciduria 610377) PMID:12563048 PMID:10401001
- MYORG: green, (biallelic; basal ganglia calcification, idiopathic, 7, autosomal recessive, MONDO:0032673) PMID:39180105 PMID:32451491; (biallelic; Basal ganglia calcification, idiopathic, 7, autosomal recessive, OMIM #618317; Primary familial brain calcification) PMID:32211515 PMID:30656188
- NALCN: red, (monoallelic; congenital contractures of the limbs and face, hypotonia, and developmental delay, MONDO:0014556) PMID:41153398 PMID:37469362
- NARS1: green, (both monoallelic and biallelic; Neurodevelopmental disorder, MONDO:0700092; neurodevelopmental disorder with microcephaly, impaired language, and gait abnormalities, MONDO:0100348) PMID:38495304 PMID:32738225
- NAXE (NAD(P)HX epimerase): green, (biallelic; encephalopathy, progressive, early-onset, with brain edema and/or leukoencephalopathy, 1, MONDO:0020781) PMID:38419707 PMID:37274027
- NDUFA13: green, (biallelic; mitochondrial complex I deficiency, nuclear type 28, MONDO:0032632) PMID:39963288
- NEFH: red, (monoallelic; amyotrophic lateral sclerosis MONDO:0004976)
- NEFM: red, (biallelic; Cerebellar ataxia, MONDO:0000437) PMID:41913087
- NEK1: green, (monoallelic; Amyotrophic lateral sclerosis, susceptibility to, 24 MIM#617892) PMID:31768050 PMID:26945885
- NEU1: green, (biallelic; sialidosis type 1, MONDO:0019346) PMID:39482827 PMID:38600684
- NFU1: green, (biallelic; Multiple mitochondrial dysfunctions syndrome 1 (MIM#605711); Spastic paraplegia 93, autosomal recessive, MIM# 620938) PMID:36256512
- NGLY1: red, (biallelic; congenital disorder of deglycosylation 1, MONDO:0800044) PMID:38070824 PMID:32395402
- NHLRC1: green, (biallelic; Epilepsy, progressive myoclonic 2B (Lafora Disease) MIM#254780) PMID:28556688 PMID:34117373; (biallelic; Progressive myoclonic epilepsy 2B, Lafora, 254780; Epilepsy, progressive myoclonic 2B (Lafora) 254780) | amber, (biallelic; Epilepsy, progressive myoclonic 2B (Lafora), MIM# 254780; Lafora disease) PMID:22425593 PMID:32301727
- NIPA1 (NIPA magnesium transporter 1): green, (monoallelic; Spastic paraplegia 6, autosomal dominant, MIM#	600363) PMID:14508710 PMID:15711826
- NKX2-1: green, (monoallelic; Choreoathetosis, hypothyroidism, and neonatal respiratory distress 610978; Choreoathetosis, hypothyroidism and neonatal respiratory distress, 610978) PMID:10931427 PMID:27066577
- NKX6-2: green, (biallelic; Spastic ataxia 8, autosomal recessive, with hypomyelinating leukodystrophy, 617560; MONDO:0033043) PMID:28575651 PMID:15601927; (biallelic; Autosomal recessive spastic ataxia 8 with hypomyelinating leukodystrophy, 617560; Spastic ataxia 8, autosomal recessive, with hypomyelinating leukodystrophy 617)
- NOL3: red, (monoallelic; Myoclonus, familial cortical) PMID:22926851
- NOTCH1 (notch receptor 1): green, (monoallelic; Genetic cerebral small vessel disease (MONDO:0018787), NOTCH1-related) PMID:35947102
- NOTCH3 (notch receptor 3): green, (both monoallelic and biallelic (but biallelic mutations cause a more severe disease form); Cerebral arteriopathy with subcortical infarcts and leukoencephalopathy 1 125310) PMID:31960911; (biallelic; Neurodevelopmental disorder, MONDO:0700092) PMID:41196431 PMID:39191170
- NOVA2: green, (monoallelic; Neurodevelopmental disorder with or without autistic features and/or structural brain abnormalities, OMIM #618859)
- NPC1: green, (biallelic; Niemann-Pick disease, type C1 (MIM#257220; MONDO:0009757)) PMID:20301473 PMID:11182931; (both monoallelic and biallelic; Niemann-Pick disease, MIM# 257220; Parkinsonism) PMID:24035292 PMID:30369906; (biallelic; Niemann-Pick disease type C1, 257220; Niemann-Pick disease types C1 and D (#257220)) PMID:10480349 PMID:17003072
- NPC2: green, (biallelic; Niemann-pick disease, type C2 MIM#607625) PMID:27792009 PMID:20525256; (biallelic; Niemann Pick C2, OMIM 607625; Parkinsonism); (biallelic; Niemann-Pick disease type C2, 607625; Niemann-Pick disease type C2 (#607625))
- NPHP1: green, (biallelic; Joubert syndrome 4)
- NPTX1: green, (monoallelic; cerebellar ataxia MONDO#0000437, NPTX1-related) PMID:34788392 PMID:35288776
- NR4A2: green, (monoallelic; Intellectual developmental disorder with language impairment and early-onset DOPA-responsive dystonia-parkinsonism, MIM# 619911) PMID:31922365 | red, (unknown)
- NRCAM: green, (biallelic; neurodevelopmental disorder with neuromuscular and skeletal abnormalities, MONDO:0859236) PMID:36606341 PMID:35108495
- NSRP1 (nuclear speckle splicing regulatory protein 1): green, (biallelic; neurodevelopmental disorder with spasticity, seizures, and brain abnormalities, MONDO:0859275) PMID:34385670 PMID:38808951
- NT5C2: green, (biallelic; Spastic paraplegia 45, autosomal recessive, MIM# 613162; MONDO:0013165) PMID:24482476 PMID:32153630
- NUBPL: green, (biallelic; Mitochondrial complex I deficiency, nuclear type 21, OMIM # 618242) PMID:23553477 PMID:32518176
- NUS1: green, (monoallelic; Intellectual developmental disorder, autosomal dominant 55, with seizures, MIM#	617831; Parkinsonism) PMID:30348779; (monoallelic; Epilepsy, myoclonus, ataxia and scoliosis; Mental retardation, autosomal dominant 55, with seizures, 617831) PMID:29100083
- OFD1: green, (biallelic; Joubert syndrome 10)
- OGDH: amber, (monoallelic; Hereditary ataxia MONDO:0100309) PMID:42266417
- OGDHL: green, (biallelic; Yoon-Bellen neurodevelopmental syndrome, MONDO:0859221) PMID:34800363
- OPA1 (OPA1 mitochondrial dynamin like GTPase): green, (both monoallelic and biallelic; Behr syndrome, MONDO:0008858; OPA1-related optic atrophy with or without extraocular features, MONDO:0800181) PMID:38148580 PMID:35534703; (both monoallelic and biallelic (but biallelic mutations cause a more severe disease form); OPA1-related optic atrophy with or without extraocular features, MONDO:0800181) PMID:30165240 PMID:28494813
- OPA3: green, (biallelic; 3-methylglutaconic aciduria, type III, 258501; Optic atrophy 3 with cataract, 165300); (biallelic; 3-methylglutaconic aciduria, type III, MIM#	258501) | red, (unknown)
- OPHN1: green, (x-linked; X-linked mental retardation with cerebellar hypoplasia and distinctive facial appearance, 300486; Mental retardation, X-linked, with cerebellar hypoplasia and d)
- OPTN: green, (both monoallelic and biallelic (but biallelic mutations cause a more severe disease form); Amyotrophic lateral sclerosis 12 with or without frontotemporal dementia (MONDO: 0013264, MIM#613435)) PMID:20428114 PMID:31838784; (both monoallelic and biallelic; Amyotrophic lateral sclerosis 12 with or without frontotemporal dementia (MIM#613435)) PMID:31838784 PMID:20428114
- PAK1: green, (monoallelic; intellectual developmental disorder with macrocephaly, seizures, and speech delay, MONDO:0032568) PMID:30290153
- PANK2: green, (biallelic; pantothenate kinase-associated neurodegeneration MONDO:0009319) PMID:23447832 PMID:20301663; (biallelic; Neurodegeneration with brain iron accumulation 1 (MIM#234200)) PMID:24600523 PMID:23447832
- PARK7 (Parkinsonism associated deglycase): green, (biallelic); (biallelic; autosomal recessive early-onset Parkinson disease 7 MONDO:0011658) PMID:20301402
- PAX6: red, (biallelic; Aniridia, 106210; Aniridia, Cerebellar Ataxia, And Mental Retardation)
- PCDH12: green, (biallelic; cerebellar ataxia, dystonia, retinopathy, and dysmorphism) PMID:30459466 PMID:35864621
- PCDHA9: amber, (biallelic; amyotrophic lateral sclerosis MONDO:0004976) PMID:38467605
- PCNA: amber, (biallelic; hereditary ataxia MONDO:0100309)
- PCP4: red, (monoallelic; Familial amyotrophic lateral sclerosis, MONDO:0005144, PCP4-related) PMID:39852553
- PCYT2: green, (biallelic; global developmental delay; regression) PMID:31637422 | red, (biallelic; global developmental delay; regression) PMID:31637422
- PDE1B: green, (biallelic; Complex neurodevelopmental disorder with motor features, MONDO:0100516, PDE1B-related) PMID:40492975
- PDE8B: green, (monoallelic; Striatal degeneration, autosomal dominant, MIM#609161) PMID:20085714 PMID:26769607
- PDGFB: green, (monoallelic; Basal ganglia calcification, idiopathic, 5, MIM# 615483) PMID:23913003
- PDGFRB (platelet derived growth factor receptor beta): green, (monoallelic; Basal ganglia calcification, idiopathic, 4, MIM# 615007) PMID:23255827 PMID:30979360
- PDHA1: green, (x-linked; pyruvate dehydrogenase E1-alpha deficiency, MONDO:0010717) PMID:41760389 PMID:35132535
- PDYN: green, (monoallelic; Spinocerebellar ataxia 23; Spinocerebellar ataxia 23, 610245)
- PEX16: green, (biallelic; Zellweger spectrum disorders, MONDO:0019609) PMID:35106698 PMID:30094183; (biallelic; Zellweger syndrome (614876); Peroxisome biogenesis disorder 8B (#614877)  infantile progressive ataxia and spastic paresis)
- PEX7 (peroxisomal biogenesis factor 7): green, (biallelic; Refsum disease; Peroxisome biogenesis disorder 9B, MIM#614879)
- PFN1: green, (unknown)
- PGAP1: red, (biallelic; Mental retardation, autosomal recessive 42) PMID:24482476
- PGBD5: green, (biallelic; Neurodevelopmental disorder with seizures, hypotonia, and variable spasticity, MIM#	621482) PMID:41533792
- PGK1: green, (x-linked; Phosphoglycerate kinase 1 deficiency, MIM# 300653; Haemolytic anaemia)
- PHYH: green, (biallelic; Refsum disease, MIM#	266500)
- PI4KA: green, (biallelic; Neurodevelopmental syndrome with hypomyelinating leukodystrophy; Spastic paraplegia 84, autosomal recessive, MIM# 619621); (biallelic; Neurodevelopmental disorder, MONDO:0700092; Syndromic disease, MONDO:0002254) PMID:39312004 PMID:38003592
- PIBF1: green, (biallelic; Joubert syndrome, MONDO:0018772) PMID:41230208 PMID:40448720
- PIEZO2: green, (biallelic; arthrogryposis, distal, with impaired proprioception and touch, MONDO:0014941) PMID:27974811 PMID:27653382
- PIGG: green, (biallelic; intellectual disability, autosomal recessive 53, MONDO:0014832) PMID:41744056 PMID:34113002
- PIGK: green, (biallelic; neurodevelopmental disorder with hypotonia and cerebellar atrophy, with or without seizures, MONDO:0030037) PMID:32220290
- PIGS: green, (biallelic; Developmental and epileptic encephalopathy 95, OMIM # 618143) PMID:30269814 PMID:33410539
- PIK3R5 (phosphoinositide-3-kinase regulatory subunit 5): red, (biallelic; Ataxia-oculomotor apraxia 3, OMIM #615217)
- PINK1: green, (biallelic); (biallelic; Parkinson disease 6, early onset MIM#605909) PMID:28980524
- PITRM1: green, (biallelic; Spinocerebellar ataxia-30 (SCAR30), MIM#619405; intellectual disability) PMID:26697887 PMID:29764912
- PLA2G6: green, (biallelic; autosomal recessive Parkinson disease 14 MONDO:0013060) PMID:20301718; (biallelic; PLA2G6-associated neurodegeneration	MONDO:0017998) PMID:40753802 PMID:40263418; (biallelic; Parkinson disease 14, autosomal recessive, MIM# 612953) PMID:25634434 PMID:26836416; (biallelic; Autosomal recessive Parkinson disease 14, 612953; Parkinson disease 14 (#612953))
- PLD3: amber, (monoallelic; ?Spinocerebellar ataxia 46) PMID:29053796 PMID:30312375
- PLEKHG5: red, (biallelic; Spinal muscular atrophy, distal, autosomal recessive, 4, MIM# 611067) PMID:17564964
- PLP1: green, (x-linked; Pelizaeus-Merzbacher disease, connatal form, MONDO:0017221; Pelizaeus-Merzbacher spectrum disorder, MONDO:0010714) PMID:39762264 PMID:36622199; (x-linked; Spastic paraplegia 2, X-linked, MIM#	312920) PMID:15627202 PMID:8012387
- PMM2: green, (biallelic; PMM2-congenital disorder of glycosylation, MONDO:0008907) PMID:33407696 PMID:29470411
- PMPCA: green, (biallelic; Spinocerebellar ataxia, autosomal recessive 2, MIM# 213200) PMID:25808372 PMID:26657514
- PMPCB (peptidase, mitochondrial processing subunit beta): green, (biallelic; Multiple mitochondrial dysfunctions syndrome 6, 617954) PMID:29576218
- PNKD: green, (monoallelic; Paroxysmal nonkinesigenic dyskinesia 1, 118800)
- PNKP: green, (biallelic; Microcephaly, seizures and developmental delay, 613402; Ataxia-oculomotor apraxia 4, 616267) PMID:31436889 PMID:31707899
- PNPLA6: green, (biallelic; Boucher-Neuhauser syndrome MIM#215470; Laurence-Moon syndrome MIM#245800) | amber, (biallelic; Spastic paraplegia 39, autosomal recessive, MIM#	612020) PMID:18313024; (biallelic; PNPLA6-related spastic paraplegia with or without ataxia MONDO:0100149) PMID:32623594 PMID:36825042
- PNPLA8: green, (biallelic; Mitochondrial disease, MONDO:0044970) PMID:40580440 PMID:39680195; (biallelic; Complex neurodevelopmental disorder, MONDO:0100038, PNPLA8-related)
- PNPT1: green, (monoallelic; Spinocerebellar ataxia 25, MIM#	608703) PMID:35411967 PMID:37935417
- PODXL: red, (unknown; juvenile-onset Parkinson disease) PMID:26864383 PMID:20706633
- POLG: green, (monoallelic; autosomal dominant progressive external ophthalmoplegia MONDO:0008003) PMID:20301791 PMID:15351195; (biallelic; Mitochondrial DNA depletion syndrome 4A (Alpers type) MIM#203700; Mitochondrial DNA depletion syndrome 4B (MNGIE type) MIM#613662) | amber, (biallelic; Mitochondrial DNA depletion syndrome 4a	MONDO:0008758) PMID:15477547 PMID:14694057
- POLR1C: green, (biallelic; hypomyelinating leukodystrophy 11, MONDO:0014666) PMID:40176224 PMID:38550343
- POLR2A: green, (monoallelic; neurodevelopmental disorder with hypotonia and variable intellectual and behavioral abnormalities, MONDO:0032829) PMID:33665635
- POLR3A: green, (biallelic; POLR3A-related disorder MONDO:0700276); (biallelic; Spastic ataxia) PMID:31637490
- POLR3B: green, (both monoallelic and biallelic; POLR3B-related disorder, MONDO:0700277; leukodystrophy, hypomyelinating, 8, with or without oligodontia and/or hypogonadotropic hypogonadism, MONDO:0013722) PMID:39178560 PMID:38002527; (biallelic; Leukodystrophy, hypomyelinating, 8, with or without oligodontia and/or hypogonadotropic hypogonadism, MIM#614381) PMID:22036171 PMID:22036172
- POU4F1: green, (monoallelic; Ataxia; intention tremor) PMID:33783914 PMID:8876243
- PPIA: red, (monoallelic; amyotrophic lateral sclerosis, MONDO:0004976, PPIA-associated) PMID:34972208
- PPP2R5D: green, (monoallelic; Early onset Parkinsonism; Houge-Janssens syndrome 1, MIM#616355) PMID:33338668 PMID:32743835
- PRDM13: amber, (biallelic; cerebellar dysfunction, impaired intellectual development, and hypogonadotropic hypogonadism, MONDO:0859229; pontocerebellar hypoplasia, IIA 17, MONDO:0030890) PMID:34730112
- PRDX3: green, (biallelic; Cerebellar ataxia MONDO:0000437, PRDX3-related) PMID:33889951
- PRICKLE1: red, (biallelic; Progressive myoclonic epilepsy 1B, 612437; Progressive Myoclonus Epilepsy with Ataxia) PMID:20301774
- PRKCG: green, (monoallelic; Spinocerebellar ataxia 14, MIM# 605361; Myoclonus); (monoallelic; Spinocerebellar ataxia 14, MIM# 605361) PMID:34292398
- PRKCH (protein kinase C eta): red, (biallelic; Alzheimer disease, MONDO:0004975, PRKCH-related) PMID:40591711
- PRKN: green, (biallelic; Parkinson disease, juvenile, type 2 MIM#600116); (biallelic; autosomal recessive juvenile Parkinson disease 2 MONDO:0010820)
- PRKRA: green, (biallelic; dystonia 16 MONDO:0012789) PMID:33502045
- PRNP: green, (monoallelic; Multiple allelic disorders reported; Huntington disease-like 1) PMID:2564168 PMID:34324063; (monoallelic; inherited Creutzfeldt-Jakob disease MONDO:0007403; Gerstmann-Straussler-Scheinker syndrome MONDO:0007656) PMID:20301407; (monoallelic; Prion Disease (MIM#176640); Creutzfeldt-Jakob disease (MIM#123400)) PMID:27910931
- PRPH: amber, (both monoallelic and biallelic; {Amyotrophic lateral sclerosis, susceptibility to}, 105400) PMID:20363051 PMID:15322088
- PRPS1: green, (x-linked; Adult-onset progressive ataxia, congenital strabismus, infantile-onset hearing loss, retinal dystrophy) PMID:41787648 PMID:37670898
- PRRT2: green, (both monoallelic and biallelic; PRRT2-associated paroxysmal movement disorder MONDO:0100556) PMID:26598494 PMID:31193310
- PRUNE1: green, (biallelic; Neurodevelopmental disorder, MONDO:0700092; neurodevelopmental disorder with microcephaly, hypotonia, and variable brain anomalies, MONDO:0060490) PMID:40110277 PMID:35379233
- PSAP (prosaposin): green, (monoallelic; Parkinson disease 24, autosomal dominant, susceptibility to, MIM# 619491) PMID:32201884
- PSEN1: green, (monoallelic; Alzheimer disease 3 MONDO:0011913) PMID:3548932 PMID:34843019; (monoallelic; Alzheimer disease, type 3 (MIM#607822; MONDO:0011913)) PMID:22503161 PMID:20301340; (monoallelic; Alzheimer disease, type 3, with spastic paraparesis and apraxia, MIM# 607822) PMID:33274538
- PSEN2: green, (monoallelic; Alzheimer disease-4 (MIM#606889)) PMID:22503161 PMID:20301340 | red, (monoallelic; Parkinsonism; Alzheimer disease-4 MIM#606889) PMID:22118943 PMID:26422362
- PSMF1: green, (biallelic; Parkinson disease 27, autosomal recessive early-onset, MIM# 621693)
- PTPA: amber, (both monoallelic and biallelic; Intellectual disability, MONDO: 36073231, PTPA-related; Parkinson disease MONDO:0005180, PTPA-related) PMID:36073231 PMID:37448355
- PTPMT1: green, (biallelic; Neurodevelopmental disorder with ataxia and brain abnormalities MONDO:0978300) PMID:39279645
- PTRH2: green, (biallelic; Infantile multi-system neurologic, endocrine, and pancreatic disease, 616263) PMID:25558065 PMID:25574476
- PTRHD1: green, (biallelic; Neurodevelopmental disorder with early-onset parkinsonism and behavioral abnormalities, MIM# 620747) PMID:27753167 PMID:27134041
- PTS (6-pyruvoyltetrahydropterin synthase): green, (biallelic)
- PUM1: green, (monoallelic; Spinocerebellar ataxia 47, 617931)
- PYCR2: green, (biallelic; hypomyelinating leukodystrophy 10, MONDO:0014632) PMID:27860360 PMID:27130255
- QDPR: green, (biallelic; Hyperphenylalaninemia, BH4-deficient, C, MIM#261630; Dehydropteridin reductase deficiency, Infantile-onset dystonia)
- RAB1A: green, (monoallelic; neurodevelopmental disorder MONDO:0700092, RAB1A-related) PMID:37924809
- RAB32: green, (monoallelic; {Parkinson disease 26, autosomal dominant, susceptibility to}, MIM# 620923) PMID:38858457 PMID:38614108
- RAB39B: green, (x-linked; Early-onset parkinsonism-intellectual disability syndrome MONDO:0010709) PMID:25434005 PMID:26399558
- RAB3A: green, (monoallelic; Spinocerebellar ataxia 52, MIM# 621535) PMID:40166812; (monoallelic; neurodevelopmental disorder MONDO:0700092) PMID:40166812
- RAB3GAP2: green, (biallelic; Martsolf syndrome	212720)
- RAPGEF2: red, (monoallelic; Neurodevelopmental disorder, MONDO:0700092; amyotrophic lateral sclerosis MONDO:0004976) PMID:41556274 PMID:30636905
- RARS2 (arginyl-tRNA synthetase 2, mitochondrial): green, (biallelic; Pontocerebellar hypoplasia, type 6, 611523; early onset cerebellar ataxia) PMID:31429931 PMID:17847012
- RBMX: amber, (x-linked; Amyotrophic lateral sclerosis MONDO:0004976, RBMX-related) PMID:39263607
- REEP1: green, (monoallelic; Spastic paraplegia 31, autosomal dominant MIM#610250) PMID:23108492 PMID:22703882; (monoallelic; Spastic paraplegia 31, autosomal dominant, MIM#	610250) PMID:16826527 PMID:19034539
- REEP2: green, (both monoallelic and biallelic; Spastic paraplegia 72, dominant and recessive, MIM# 615625; MONDO:0014282) PMID:33526816 PMID:28491902
- RFC1: green, (biallelic; cerebellar ataxia with neuropathy and bilateral vestibular areflexia syndrome MONDO:0044720) PMID:38916676 PMID:38324175; (biallelic; Cerebellar ataxia, neuropathy, and vestibular areflexia syndrome MIM#614575) PMID:30926972 PMID:33103729
- RFC4: green, (biallelic; Morimoto-Ryu-Malicdan neuromuscular syndrome, MONDO:0975848) PMID:39106866
- RFXANK: amber, (biallelic; Progressive Ataxia and Neurologic Regression; MHC class II deficiency, complementation group B MIM#209920) PMID:23314770
- RHOBTB2: green, (monoallelic; developmental and epileptic encephalopathy, 64, MONDO:0033373) PMID:37982109 PMID:33504645
- RIC3: red, (monoallelic; Parkinson disease) PMID:27055476 PMID:28153381
- RINT1: green, (biallelic; Hereditary spastic paraplegia, MONDO:0019064, RINT1-related) PMID:37463447 PMID:38990652
- RNASEH1: green, (biallelic; adult-onset chronic progressive external ophthalmoplegia with mitochondrial myopathy, MONDO:0018002) PMID:35711919 PMID:28508084
- RNASEH2B: green, (biallelic; Aicardi Goutieres syndrome 2, MIM# 610181) PMID:29691679 PMID:30223285
- RNF13: amber, (biallelic; Amyotrophic lateral sclerosis)
- RNF170: green, (monoallelic; Ataxia, sensory, 1, autosomal dominant, MIM# 608984) PMID:32943585 PMID:21115467; (biallelic; Spastic paraplegia 85, autosomal recessive, MIM# 619686) PMID:31636353
- RNF216: green, (biallelic; Cerebellar ataxia and hypogonadotropic hypogonadism MIM#212840); (biallelic; Cerebellar ataxia and hypogonadotropic hypogonadism MIM#212840) PMID:23656588 PMID:25841028
- RNF220: green, (biallelic; Leukodystrophy, hypomyelinating, 23, with ataxia, deafness, liver dysfunction, and dilated cardiomyopathy, MIM# 619688; Leukodystrophy) PMID:33964137 PMID:10881263
- RNU4ATAC: green, (biallelic; RNU4ATAC spectrum disorder, MONDO:0100558) PMID:40935604 PMID:36802443
- RNU7-1: green, (biallelic; Aicardi-Goutieres syndrome 9, MIM# 619487) PMID:33230297
- RORA (RAR related orphan receptor A): green, (monoallelic; Intellectual developmental disorder with or without epilepsy or cerebellar ataxia, 618060) PMID:29656859
- RPGRIP1L: green, (biallelic; Joubert syndrome 7, MIM#	611560)
- RPS6KC1: green, (biallelic; Neurodevelopmental disorder with spasticity, thin corpus callosum, and decreased brain white matter, MIM# 621460) PMID:41130203
- RTN2: green, (monoallelic; Spastic paraplegia 12, autosomal dominant, 604805; MONDO:0011489) PMID:22232211 PMID:27165006
- RTN4IP1: green, (biallelic; optic atrophy 10 with or without ataxia, intellectual disability, and seizures, MONDO:0020737) PMID:42098149 PMID:36231115
- RUBCN: green, (biallelic; Spinocerebellar ataxia, autosomal recessive 15, MIM#615705) PMID:20826435 PMID:23728897
- SACS: green, (biallelic; Spastic ataxia, Charlevoix-Saguenay type, MIM@	270550); (biallelic; Spastic ataxia, Charlevoix-Saguenay type MIM#270550)
- SAMD9L (sterile alpha motif domain containing 9 like): green, (monoallelic; Spinocerebellar ataxia 49, MIM# 619806; Ataxia-pancytopaenia syndrome, MIM# 159550) PMID:35310830 PMID:33884299
- SAMHD1: green, (biallelic; Aicardi Goutieres syndrome 5, MIM# 612952)
- SAR1B: red, (biallelic; Chylomicron retention disease, 246700)
- SARDH: amber, (biallelic; Sarcosinemia MIM#268900; Disorders of serine, glycine or glycerate metabolism) PMID:22825317 PMID:27604308
- SARS2: red, (biallelic; Progressive spastic paraplegia) PMID:27279129
- SCARB2: green, (biallelic; action myoclonus-renal failure syndrome, MONDO:0009699) PMID:35346091 PMID:33772352
- SCN1A: green, (monoallelic; Epileptic encephalopathy, early infantile, 6 (Dravet syndrome), MIM# 607208) PMID:27264139 PMID:27817982; (monoallelic; Dravet syndrome, MIM# 607208; Epilepsy, Paekinsonism) PMID:24850485
- SCN2A: green, (monoallelic; Early infantile epileptic encephalopathy 11, MIM# 613721)
- SCN8A: green, (monoallelic; Epileptic encephalopathy 13, 614558; Cognitive impairment with or without cerebellar ataxia, 614306) PMID:31904124 PMID:31887642
- SCYL1: green, (biallelic; Spinocerebellar ataxia, autosomal recessive 21, 616719; Early-onset ataxia (<1 year) with recurrent episodes of liver failure, sensory-motor axonal neuropathy, ) PMID:29419818 PMID:17571074
- SDHA: amber, (monoallelic; Neurodegeneration with ataxia and late-onset optic atrophy, MIM# 619259) PMID:10976639 PMID:27683074
- SEC31A: green, (biallelic; Neurodevelopmental disorder with spastic quadriplegia, optic atrophy, seizures, and structural brain anomalies, MIM#	618651; congenital neurodevelopmental syndr) PMID:30464055 PMID:40508110
- SELENOI: green, (biallelic; Spastic paraplegia 81, autosomal recessive 618768) PMID:28052917 PMID:29500230
- SEPSECS: green, (biallelic; Pontocerebellar hypoplasia type 2D, 613811; cerebellar ataxia and cognitive impairment) PMID:41825724 PMID:40017499
- SERAC1: green, (biallelic; 3-methylglutaconic aciduria with deafness, encephalopathy, and Leigh-like syndrome, MIM# 614739); (biallelic; 3-methylglutaconic aciduria with deafness, encephalopathy, and Leigh-like syndrome, MIM# 614739; Parkinsonism) PMID:16527507
- SETX: green, (biallelic; Spinocerebellar ataxia, autosomal recessive, with axonal neuropathy 2 MIM#606002); (monoallelic; Amyotrophic Lateral Sclerosis 4, juvenile (MIM#602433)) PMID:15106121 PMID:9497266 | red, (unknown)
- SFPQ: amber, (monoallelic; Amyotrophic lateral sclerosis, MONDO:0004976, SFPQ-related) PMID:28392072
- SHMT2: green, (biallelic; Neurodevelopmental disorder with cardiomyopathy, spasticity, and brain abnormalities (NEDCASB), MIM#619121; Congenital microcephaly) PMID:33015733
- SIDT2: amber, (biallelic; Lysosomal storage disease, MONDO:0002561, SIDT2-related)
- SIGMAR1: green, (unknown)
- SIL1: green, (biallelic; Marinesco-Sjogren syndrome, 248800)
- SKOR2: green, (biallelic; Valence-Farazi cerebellar ataxia syndrome, MIM# 621386) PMID:40890458 PMID:29997391
